Organism: Macaca mulatta
Source: Gene Ontology annotations
Aspect: biological process
Evidence codes: IEA electronic annotation

Genes annotated directly: involved in, IEA (4):
- SOD2 (superoxide dismutase 2)
- PDCD4 (programmed cell death 4)
- MFN2 (mitofusin 2)
- E2F3 (E2F transcription factor 3)

GO term: positive regulation of vascular associated smooth muscle cell apoptotic process
Any process that activates or increases the frequency, rate or extent of vascular associated smooth muscle cell apoptotic process.
Identifier: GO:1905461
Synonyms: positive regulation of vascular smooth muscle cell apoptotic process; positive regulation of VSMC apoptotic process; up regulation of vascular associated smooth muscle cell apoptotic process; up regulation of vascular smooth muscle cell apoptotic process; up regulation of VSMC apoptotic process; up-regulation of vascular associated smooth muscle cell apoptotic process
Parent terms: is a positive regulation of smooth muscle cell apoptotic process; is a regulation of vascular associated smooth muscle cell apoptotic process
Regulates: positively regulates vascular associated smooth muscle cell apoptotic process
